# 201T

Organism: Homo sapiens
Source: Harmonizome dataset COSMIC Cell Line Gene CNV Profiles
Set type: cell line
Association: gene-cell line associations by copy number variation of gene across cell lines
Measurement: copy number variation by microarray

cell line derived from -666 (Catalogue of Somatic Mutations In Cancer)

High copy number (9):
- ST8SIA1 (ST8 alpha-N-acetyl-neuraminide alpha-2,8-sialyltransferase 1)
- ABCC9 (ATP binding cassette subfamily C member 9)
- CMAS (cytidine monophosphate N-acetylneuraminic acid synthetase)
- ETNK1 (ethanolamine kinase 1)
- C2CD5 (C2 calcium dependent domain containing 5)
- PMCHL1 (pro-melanin concentrating hormone like 1 (pseudogene))
- GUSBP1 (GUSB pseudogene 1)
- CDH12 (cadherin 12)
- CDH18 (cadherin 18)

Low copy number (1):
ELAVL2
